microRNA set: NCAPD2
Species: Homo sapiens
Database: miEAA, NPInter mature

microRNAs (30):
hsa-miR-182-3p, hsa-miR-330-3p, hsa-miR-186-3p, hsa-miR-3184-3p, hsa-miR-23c, hsa-miR-379-3p, hsa-miR-195-3p, hsa-miR-615-3p, hsa-miR-16-1-3p, hsa-miR-1271-3p, hsa-miR-216a-3p, hsa-miR-331-3p, hsa-miR-497-3p, hsa-miR-4500, hsa-miR-196b-3p, hsa-miR-96-5p, hsa-miR-9-5p, hsa-miR-488-3p, hsa-miR-15b-5p, hsa-miR-296-3p, hsa-miR-219a-5p, hsa-miR-503-3p, hsa-miR-424-5p, hsa-miR-4458, hsa-miR-324-3p,
hsa-miR-423-5p, hsa-miR-103a-2-5p, hsa-miR-93-3p, hsa-miR-3529-5p, hsa-miR-4644
